Organism: Homo sapiens
Source: ChEA3 tissue library, brain
Content: genes co-expressed with the factor in samples of this tissue

Co-expressed genes (300):
RDH16, KLRD1, RP11-307A17.2, PARP15, CFAP69, LDHAL6CP, ZC3H11D, HTN1, CTCFL, GALR1, C4BPB, TRA2A, GADL1, RP11-490K7.4, LINC02898, TIGD1, RAD52, RP11-153M7.3, AL365202.1, KYNU, ACSM2A, HTRA4, ZNF471, OLA1P3, ARID2,
AKR1B15, TCAF2, TOB1, SLFN12L, PDE6A, ALPK1, FMO5, PHIP, KCNE4, TPH2, SPATA6L, REXO1L1P, RP1-76C18.1, ACSM2B, HCAR1, HELB, ACOT11, EYS, ANKLE1, RP11-386I23.1, EFCAB3, POLR2J3, TNFRSF9, KIR3DX1, TMEM212,
ZNF286A, ANKRD10, POTEC, SLC5A1, CNOT9, TMEM236, NIBAN3, TECRL, CYSLTR1, TOGARAM2, OR10J2P, TOR1AIP2, PATE4, BECN2, RPS20P23, LCLAT1, CCDC125, EPPIN, TMEM33, SPTLC3, FRK, PTBP2, VSIG10, CTD-2554C21.2, AMD1P3,
ERVW-1, TMEM182, AC008072.1, RP11-749H20.3, CYB5R5, IKZF3, MYOM3, AL023806.1, RANBP17, CCDC122, ASTN2, TCF23, KCNK6, ANKRD20A19P, APOL4, EFHC1, ADH4, GSTO2, OPHN1, MMS22L, SPN, AASS, FCRL5, CSPG4P12, ARHGAP15,
FAM241A, MCOLN2, TRAPPC3L, LEUTX, RGPD5, OCLN, RP11-455G16.1, XAF1, RASEF, WDPCP, ATP8B3, KCNA7, FBXO15, FYB2, CA5B, REDIC1, RP5-1000K24.2, DELEC1, ADGRF1, RP11-108F13.2, MTF2, HSD17B2, SLC22A25, MTND1P2, NECTIN4,
THUMPD1, SCART1, MORC4, AP002962.1, RP11-286N22.8, PKD1L2, TLK1, ZNF587, MYLK3, MDM4, INTU, DYNAP, NXNL2, ZNF292, GGT6, NCMAP, ASB3, IL12RB1, CASP14, CASP2, CTC-359D24.3, RPAP2, MIPOL1, PTPN7, ADGRE2,
RP11-536C10.3, FBXO48, SHISAL2A, IYD, LHFPL7, MPV17L, FCAR, MPHOSPH9, RP11-568K15.1, USHBP1, C5AR2, SLC14A2, RP11-10O17.1, MAPK1IP1L, LRRC74B, AMD1P4, ZNF562, POU2AF1, CLN5, WHAMMP3, ORC4, ADAM32, RP11-91P24.3, ZBTB8B, CCDC30,
DENND2C, ZNF793, CRACR2A, CKS2, RP11-157L3.11, PAN3, SOX11, RP11-816B4.1, KIAA2012, FSIP2, OTUD6A, NOPCHAP1, C1orf167, FAM228B, CCDC169, WTAP, PCDHA4, RNF125, MCOLN3, C1orf56, CSNK1A1, GSG1, ZSCAN30, KCNMB1, TMPRSS4,
LYL1, DCLRE1C, C4orf36, TPTE2P2, SLC30A2, TCF4, SFT2D2, VNN3P, ACTR3C, TMC2, XRRA1, HTN3, NPAP1, MTPAP, GTSF1, GLB1L3, OPRM1, TNRC6B, EIF4E, THRAP3, RP11-123C21.2, CYP3A5, NHSL1, NANOG, CRLF3,
CHP2, INO80C, C4orf17, KLF8, POU5F2, LSM12, F2RL3, WEE1, XKR5, IGFL4, ADNP, ODF2L, L2HGDH, LCOR, PCDHGA8, NUGGC, RP11-124L9.2, IAH1, PLA2G7, TMEM209, ZNF286B, SHISA9, TLCD2, ZNF891, UGT1A1,
AC109486.1, TFPI, CA5A, PNLIPRP1, RP11-302F12.1, BMS1P1, KLHL33, SH2D3A, AC090958.5, NUDT16L2P, ZNF670-ZNF695, RP11-484L7.2, SLC25A45, MRPL42, SACK1F, MCTP2, C2orf68, CNKSR3, ATP10B, RP11-74M13.4, CLLU1, CTC-281F24.3, COLEC11, CCL28, RP11-526A4.1,
WFDC1, ZNF674, CYP4F11, GCSAML, CABP4, PRDM7, ITK, GSDMA, ANKRD36, WTIP, DNAJB7, REL, CFAP221, ABCC9, RP4-635E18.9, C6orf132, TEX35, BSND, INSL6, SNX29P2, SUCLG2P4, LHFPL5, GBP4, CCDC150, PTGIR

Transcription factor: ZNF814 (zinc finger protein 814)
